Gene list: Silver Compounds
Species: Homo sapiens
Database: Harmonizome dataset CTD Gene-Chemical Interactions
Link: http://ctdbase.org/detail.go?type=chem&acc=D018030
Set type: chemical
Association: gene-chemical associations by manual literature curation
Measurement: association by literature curation

Genes (13):
BAX, BCL2, CASP3, CASP9, CYCS, GCLC, GSS, MAPK1, MAPK3, NFE2L2, OGG1, PTK2, VEGFA
